Organism: Sus scrofa
Source: Gene Ontology annotations
Aspect: biological process
Evidence codes: IBA biological aspect of ancestor; IEA electronic annotation

Genes annotated directly (1):
- HFE: involved in, IBA; IEA

Further genes annotated to more specific terms (2):
ISCU, HAMP

GO term: regulation of iron ion transport
Any process that modulates the frequency, rate or extent of the directed movement of iron ions (Fe) into, out of or within a cell, or between cells, by means of some agent such as a transporter or pore.
Identifier: GO:0034756
Synonyms: regulation of Fe transport; regulation of iron transport
Parent terms: is a regulation of metal ion transport
Regulates: regulates iron ion transport
Child terms with annotated genes: negative regulation of iron ion transport (2); regulation of iron ion transmembrane transport (2)
